Regulator: DAB2 (DAB adaptor protein 2)
Species: Homo sapiens
Database: RegNetwork

Targets (25):
- PRKCD (protein kinase C delta)
- DVL3 (dishevelled segment polarity protein 3)
- CDK1 (cyclin dependent kinase 1)
- DIP2A (DIP2 acetate--CoA ligase A)
- LRP2 (LDL receptor related protein 2)
- LDLR (low density lipoprotein receptor)
- FGR (FGR proto-oncogene, Src family tyrosine kinase)
- ITGB5 (integrin subunit beta 5)
- MYO6 (myosin VI)
- SMAD2 (SMAD family member 2)
- TGFBR1 (transforming growth factor beta receptor 1)
- PRKCG (protein kinase C gamma)
- NECAP1 (NECAP endocytosis associated 1)
- SMAD3 (SMAD family member 3)
- AP2M1 (adaptor related protein complex 2 subunit mu 1)
- SMURF2 (SMAD specific E3 ubiquitin protein ligase 2)
- SRC (SRC proto-oncogene, non-receptor tyrosine kinase)
- MIB1 (MIB E3 ubiquitin protein ligase 1)
- PRKCB (protein kinase C beta)
- GRB2 (growth factor receptor bound protein 2)
- CSK (C-terminal Src kinase)
- AXIN1 (axin 1)
- ITGB3 (integrin subunit beta 3)
- PIN1 (peptidylprolyl cis/trans isomerase, NIMA-interacting 1)
- TGFBR2 (transforming growth factor beta receptor 2)
